# diphosphoinositol pentakisphosphate kinase activity

Organism: Schizosaccharomyces pombe
Source: Gene Ontology annotations
Aspect: molecular function
Evidence codes: IEA electronic annotation

Catalysis of the reaction: ATP + diphospho-1D-myo-inositol-pentakisphosphate = ADP + bis(diphospho)-1D-myo-inositol-tetrakisphosphate. The isomeric configurations of the diphospho-1D-myo-inositol-pentakisphosphate (PP-IP5) and bis(diphospho)-1D-myo-inositol-tetrakisphosphate (bis-PP-IP4) are unknown.

Genes annotated directly (1):
- asp1 (inositol hexakisphosphate kinase/inositol pyrophosphate synthase): enables, IEA

Identifier: GO:0000829
Synonyms: inositol heptakisphosphate kinase activity; PP-IP5 kinase activity
Parent terms: is a phosphotransferase activity, phosphate group as acceptor; is a inositol phosphate kinase activity
Child terms with annotated genes: 5-diphosphoinositol pentakisphosphate 1-kinase activity (1)
